TRIF-dependent toll-like receptor signaling pathway
Gallus gallus, Gene Ontology annotations

The series of molecular signals initiated by a ligand binding to a toll-like receptor where the TRIF adaptor mediates transduction of the signal. Toll-like receptors directly bind pattern motifs from a variety of microbial sources to initiate an innate immune response.

Identifier: GO:0035666
Synonyms: Toll/IL-1 receptor (TIR) domain-containing adaptor-dependent TLR signaling pathway; TRIF-dependent TLR signaling pathway; TRIF-dependent toll-like receptor signalling pathway
Parent terms: is a MyD88-independent toll-like receptor signaling pathway
Aspect: biological process
Evidence codes: IEA electronic annotation; ISS sequence or structural similarity

Genes annotated directly (3):
- TICAM1 (toll like receptor adaptor molecule 1): involved in, IEA
- IRF7 (interferon regulatory factor 7): involved in, ISS
- TLR4 (toll like receptor 4): involved in, IEA
